microRNA set: GO0001883 purine nucleoside binding
Species: Mus musculus
Database: miEAA, miRWalk GO mature

microRNAs (1):
- mmu-miR-425-5p
